Pathway: TP53 Regulates Transcription of Caspase Activators and Caspases
Species: Rattus norvegicus
Database: Reactome, Enrichment Map gene sets
Identifier: R-RNO-6803207.1
Note: members projected from human orthologs

Genes (4):
- Cradd (CARD and death domain containing adaptor protein)
- Pidd1 (p53-induced death domain protein 1)
- Casp2 (caspase 2)
- Atm (ATM serine/threonine kinase)
